Organism: Caenorhabditis elegans
Source: WormEnrichr library Anatomy AutoRIF Predicted zscore
Set type: genes predicted for the term from their co-expression with genes already linked to it

Genes (200):
ifb-1, T19B10.5, T04B8.5, fdgt-1, bli-3, myrf-1, F07A11.4, eef-1A.2, haf-9, acs-20, ptc-3, T23F2.2, C14H10.3, cdh-12, test-1, ptr-11, pat-2, gsnl-1, tax-6, hlb-1, hir-1, H03E18.1, C05D10.4, K03B8.6, noah-1,
mans-2, hum-4, dre-1, ptr-16, R07E3.1, F54D1.6, dnbp-1, zipt-13, Y34B4A.10, eat-17, mrp-1, F10G8.8, gly-8, unc-53, nhl-1, gon-1, mca-2, F21C10.7, kin-2, gei-1, F56D3.1, H42K12.3, dec-7, acy-3, shn-1,
Y57G11C.31, dpy-2, fkb-3, ifd-1, subs-4, C38H2.2, T27A10.6, F49E10.2, rig-6, alh-3, Y73E7A.8, lgc-22, tag-297, Y43F4A.1, itx-1, tyr-6, hex-2, kin-29, unc-83, egl-44, F01D5.6, bus-8, C34C6.3, F46G11.2, unc-82,
lipl-6, dsc-4, C01B10.11, dapk-1, F36G3.1, eps-8, aagr-4, sma-5, egl-19, grd-1, inx-15, Y54F10AM.8, pes-7, vha-20, fln-2, F14B8.5, tsp-14, soc-2, T10H10.2, hum-6, nep-2, smp-2, cor-1, mua-3, agmo-1,
bar-1, C34F6.10, ketn-1, F35H10.10, mlt-3, F13D11.4, T03D8.6, Y71G12B.25, glf-1, ptr-14, rml-4, C05C8.7, dep-1, ptr-15, F23H12.5, atgp-1, mlt-9, ptp-1, exc-7, dpf-1, nrfl-1, phy-2, gtnt-16, klp-4, prmn-1,
nhx-9, eff-1, blmp-1, haf-4, vha-11, F55H12.3, bam-2, cyp-42A1, C34C12.6, F44E2.4, F30H5.3, C06G1.1, vab-19, alp-1, unc-52, F01G10.10, bus-5, mxt-1, bre-1, ptr-4, mlt-8, mboa-1, cfh-1, fut-8, maph-1.1,
D2092.4, ptr-1, grh-1, C18B2.5, nekl-3, gas-1, K02G10.5, egl-15, let-805, F43B10.1, tep-1, jph-1, ptr-18, acs-5, pqn-35, ZC123.1, dhcr-24, cpna-1, wdr-62, mct-4, lgx-1, ZC247.2, F13D2.1, inx-16, ZK154.1,
pat-12, emb-9, got-1.2, dbd-8, dct-6, acn-1, clec-180, pan-1, sdha-1, F09B12.3, oac-46, deb-1, inx-13, tdo-2, Y65B4BL.1, C23H3.2, gly-6, sups-1, T19B10.2, nhr-41, ZC190.4, atn-1, tmem-24, dpy-18, gldi-9

Set: cuticle
